psoriasis 13
Danio rerio, Alliance of Genome Resources disease annotations

A psoriasis that has material basis in variation in the TRAF3IP2 gene on chromosome 6q21.

Identifier: DOID:0111287
Synonyms: psoriasis 13, susceptibility to; Psoriasis Susceptibility 13; PSORS13
Parent terms: is a psoriasis
Evidence codes: IEA electronic annotation

Associated genes (2):
- traf3ip2a (TRAF3 interacting protein 2a): implicated via orthology, IEA based on TRAF3IP2 (Hsa)
- traf3ip2b (TRAF3 interacting protein 2b): implicated via orthology, IEA based on TRAF3IP2 (Hsa)
